Organism: Mus musculus
Source: Mouse Genome Informatics, Mammalian Phenotype annotations of single-gene genotypes

Genes whose perturbation gives this phenotype (1):
- Sox2 (SRY (sex determining region Y)-box 2): Sox2<tm1Lpev>/Sox2<tm3Lpev> PMID:17015430

Phenotype: absent palatal taste bud
absence of the palatal taste buds that normally develop in the epithelium of the soft palate without associated papilla structures
Identifier: MP:0031467
Synonyms: absent palatal taste buds
Parent terms: is a abnormal palatal taste bud morphology
